Dermatitis, Occupational
Homo sapiens, Comparative Toxicogenomics Database

Identifier: MESH:D009783

Marker or mechanism genes (8):
- ALDH2 (aldehyde dehydrogenase 2 family member): PMID 16758956
- BDKRB2 (bradykinin receptor B2): PMID 30685357
- FOXP3 (forkhead box P3): PMID 29477354
- HLA-DMA (major histocompatibility complex, class II, DM alpha): PMID 16737583
- IL10 (interleukin 10): PMID 29477354
- KNG1 (kininogen 1): PMID 30685357
- NAT1 (N-acetyltransferase 1): PMID 19834256
- NAT2 (N-acetyltransferase 2): PMID 19834256
